cyclic nucleotide biosynthetic process
Sus scrofa, Gene Ontology annotations

The chemical reactions and pathways resulting in the formation of a cyclic nucleotide, a nucleotide in which the phosphate group is in diester linkage to two positions on the sugar residue.

Identifier: GO:0009190
Synonyms: cyclic nucleotide anabolism; cyclic nucleotide biosynthesis; cyclic nucleotide formation; cyclic nucleotide synthesis
Parent terms: is a nucleotide biosynthetic process; is a cyclic nucleotide metabolic process
Child terms with annotated genes: cAMP biosynthetic process (10); cGMP biosynthetic process (12)
Aspect: biological process
Evidence codes: IEA electronic annotation

Genes annotated directly: involved in, IEA (21):
- GUCY1A1 (guanylate cyclase 1 soluble subunit alpha 1)
- ADCY10 (adenylate cyclase 10)
- A0A8D0YTI3
- LOC100737927 (adenylate cyclase type 10)
- LOC100625149 (guanylate cyclase soluble subunit beta-2)
- GUCY1B1 (guanylate cyclase 1 soluble subunit beta 1)
- ADCY5 (adenylate cyclase 5)
- GUCY2D (guanylate cyclase 2D, retinal)
- ADCY8 (adenylate cyclase 8)
- GUCY2C (guanylate cyclase 2C)
- ADCY4 (adenylate cyclase 4)
- ADCY1 (adenylate cyclase 1)
- A0A8W4FHF6
- ADCY6 (adenylate cyclase 6)
- ADCY3 (adenylate cyclase 3)
- GUCY1A2 (guanylate cyclase 1 soluble subunit alpha 2)
- NPR2 (natriuretic peptide receptor 2)
- ADCY2 (adenylate cyclase 2)
- NPR1 (natriuretic peptide receptor 1)
- ADCY7 (adenylate cyclase 7)
- ADCY9 (adenylate cyclase 9)

Further genes annotated to more specific terms (3):
NPPB, NPPC, NPPA
